# ZBTB49 (zinc finger and BTB domain containing 49)

Organism: Homo sapiens
Source: ChEA3 tissue library, prostate
Content: genes co-expressed with the factor in samples of this tissue

Co-expressed genes (300):
PRSS50, CFAP184, HELQ, TEC, RP11-397E7.4, GPBAR1, PITX2, AC068134.10, CD200R1, RP11-177C12.1, NRROS, PRSS42P, C1GALT1C1L, CHST13, ROPN1L, RASL11B, NMNAT3, CRYGS, NAT8B, PDCL3P4, CFAP96, STK32B, BTLA, KLKB1, RRH,
SHOX2, CRHBP, ANKDD1B, RPSAP70, CR1L, PRSS44P, SEMA5B, S100Z, DKK2, CD244, CD8B, AC012358.4, KBTBD8, SPINK2, AC021106.1, RP11-168A11.4, ABLIM2, EN1, XCL2, MGARP, SPINK8, SLC10A4, HPGDS, CYTL1, RP11-573D15.1,
PROK2, BFSP2, CHCHD6, CATSPER3, GZMA, GZMK, GYPE, GUSBP4, PDCD1, FGFBP2, VAX2, RP11-115L11.1, UROC1, RP11-1365D11.1, GP9, SYN2, COL6A4P2, KRT18P34, RP11-420C9.1, SETD9, ZBTB12BP, RBMXP4, RP11-1E1.2, RP11-543B16.1, RP11-40B20.1,
RP11-379F4.1, HNRNPKP5, AC008074.5, RPS27, SLC9B2, PPM1M, RPS3AP5, SLC22A16, ZAP70, TLR1, TULP1, RBP2, ZIC4, RP11-299J3.6, STIMATE-MUSTN1, LINC02572, ATP5MC1P3, PRIMPOL, CTD-2325A15.3, RTP5, RP11-723O4.6, GAPT, GPR27, CTD-2124B8.2, MRPL53,
BLOC1S4, STX18, ALK, GLRB, THAP9, SPATA9, GPR171, RXRG, RPL15P3, CD8B2, RPS3AP6, DOK1, BBS12, RAB28, FAM53A, LNP1, XCL1, GNLY, CFAP90, RP11-472B18.1, DDX11L2, SDHAP3, PRG4, LY86, ABTB1,
IRX1, RTP4, TIGD4, KRT8P12, CD86, RPLP1P6, GPR150, NAA80, WDSUB1, VIT, PCGF1, NEU4, RNF175, ZFAND2B, CMTM8, P2RY12, MKRN2OS, LEAP2, MAP6D1, NR1I2, LTC4S, CD8A, NCF2, AC110615.1, SLC6A1,
GJC2, COL23A1, AC093162.5, ZNF603P, TXK, RP11-111H13.1, ANKRD31, PFN4, TRIM63, PJVK, NHEJ1, AL513523.1, AL513523.2, ABCA11P, DRC1, FAHD2CP, TMEM81, RP11-694I15.7, ZKSCAN4, RNF25, AFP, P2RY13, NLRC4, PRSS45P, RP11-434H6.2,
NKAPL, LYG1, UBE2F-SCLY, DNAJC19, AC024937.6, RP11-641C17.2, ASPRV1, TRMT61B, FAM86MP, RP11-175B9.3, RP3-469D22.1, HMGB1P3, CLDN14, MSTN, CX3CR1, UQCRBP3, RPS3A, RP11-348H3.2, SMIM43, PTH1R, ARHGEF33, IGSF10, AC010733.5, ADRA1B, CD1E,
BTC, TMCO6, TRIM61, DPT, PPP1R21, M1AP, AC019050.1, TBC1D19, REN, RP11-379K17.5, AC009060.2, UQCC5, RP11-555K12.1, AADACP1, ACKR4, ASTE1, THPO, TMIE, CXCR1, CIDEC, IL36R, KCTD6, CRACDL, BMP3, PF4,
ZKSCAN8P1, KLHDC8B, S100A13, FCGR3B, MON1A, TNN, ZFP2, CAPSL, ATP5ME, ZCWPW2, DOK7, TIMP4, EMC3, ANAPC10, SLC25A20, SMIM20, ZNF300P1, HPF1, SHLD3, RP11-231E6.3, C1orf54, ANKRD18DP, QPCT, CLEC3B, POU5F1P6,
AL137860.1, EFCC1, KCNIP1, RPSAP19, UCN, CNBD1, CACNA2D3, PARL, TM4SF19-DYNLT2B, AC125232.1, NEK11, NONOP2, RPL9P8, AC010468.1, AC109829.2, LRRC14B, P2RY14, CYB561D2, ZNF622, RPL37A, CFAP99, AC016753.1, RP13-512J5.1, AC069257.6, DNASE1L3,
OXER1, SNTG2, COPS9, RPIA, CDKN2AIP, RP11-731D1.3, LRRC70, TOB2P1, GAR1, CXCR2P1, AC013264.1, KLHL30, MFSD2B, CXCR2, RFX8, TACR1, BGLAP, CRYBA2, POMC, TRAT1, AC006011.4, RP11-38C17.1, PDCL3, CCDC110, PLAC8L1
